Kinase: SCYL2 (SCY1 like pseudokinase 2)
Species: Homo sapiens
Database: KEA3, STRING library
Content: functional partners from STRING

Associated proteins (222):
STX16, SNAP91, SOD1, XPOT, CSNK1G3, AP2M1, RICTOR, DNM2, EXOC5, PCBP2, WAC, WASHC4, GGA1, VAMP3, RNF7, RASIP1, FZD5, WASHC5, STX10, RPS6KC1, OAT, EPS15L1, MARCHF7, SLMAP, TP53RK,
FTCD, GGA3, TOM1L1, PJA2, SNX9, FCRL2, NMD3, CUL5, APMAP, ASAP2, SCYL1, OXSR1, NCK1, EPN2, SCYL3, TMED7, EIF2AK4, MYH10, AP1S1, TRAPPC8, RELCH, AP2B1, PTPN12, BET1L, ARFGEF1,
GGA2, FYTTD1, MON2, MYO1G, UBAP2, GORASP2, ADCK5, AAGAB, VTI1A, SLK, SPEN, ACTR2, KIAA0319L, RNASEL, SNX15, AGFG1, ARRB1, LRRC40, STRADA, BCKDK, SNRPE, AP1AR, DNAJC6, MFF, CTSD,
ALYREF, RADIL, PDLIM1, PPP1R12A, ARFGAP3, ARFGAP1, CDC7, COX17, TKT, TMEM63B, PPP6R3, DPP3, DAB2, TNK2, VPS26A, ACTR6, GAS2L3, WASHC2C, UFL1, ARFGAP2, EPS15, VAMP7, PPP6R2, MTOR, OXR1,
SNAP29, ACTG2, CNOT1, CSNK2A3, TMEM63A, CDC5L, PRRC2C, TOMM22, SMG1, WDFY1, OSBPL8, GK2, MAGOH, AFTPH, ARRB2, GTF2A1, ASAP1, GAK, STX7, SEPTIN11, UBR3, DVL1, SEC23IP, CPD, PAPOLA,
DCTN4, PYDC1, CDC40, RAB5A, SEPTIN7, CLTCL1, EIF2A, TOM1, AAK1, RAB18, COPA, HEATR5B, UBA6, SIK3, RANGAP1, PTBP3, SNAP23, CSNK2A2, USP15, BLOC1S6, VAMP4, TMEM63C, IQCB1, ADCK1, CYB5R4,
AMPH, STX8, MKLN1, GK5, ARF1, SP6, STK39, SNX25, XPO1, SLC2A13, EPN1, UBQLN1, DIP2B, STX6, MYO5C, VTI1B, PPP4R3B, FZD4, PTPN11, ZFR, FURIN, TM9SF3, PACSIN2, VAT1L, MYO5A,
STRADB, USE1, IGF2R, USP8, MAP3K7, STXBP3, GTF3A, EIF2AK1, PPP1R7, MYO5B, TTK, HTT, GK, MYO19, TBK1, CSNK2A1, PHAX, STRIP2, EIF4A3, UBE2J2, GNA13, PAN3, RALGAPB, CLTC, HASPIN,
GORAB, STRIP1, ASPM, STX17, WDFY2, MAF1, ITSN1, PCMT1, MESD, M6PR, SNX13, HIP1R, CLINT1, ATAD1, TALDO1, RALGAPA1, TWF1, SHPK, FGGY, PASK, SHOC2, DR1
